# replication fork processing

Organism: Sus scrofa
Source: Gene Ontology annotations
Aspect: biological process
Evidence codes: IBA biological aspect of ancestor; IEA electronic annotation

The process in which a DNA replication fork that has stalled is restored to a functional state and replication is restarted. The stalling may be due to DNA damage, DNA secondary structure, bound proteins, dNTP shortage, or other causes.

Genes annotated directly (3):
- FAM111B (FAM111 trypsin like peptidase B): involved in, IBA
- CENPX (centromere protein X): involved in, IBA
- MMS22L (MMS22 like, DNA repair protein): involved in, IEA; IBA

Genes annotated directly: involved in, IBA; IEA (11):
ATRX, BOD1L1, CENPS, EME1, EME2, ETAA1, FAM111A, FBH1, GEN1, TONSL, TRAIP

Genes annotated directly: involved in, IEA (18):
- ASF1A (anti-silencing function 1A histone chaperone)
- BLM (BLM RecQ like helicase)
- DDX11 (DEAD/H-box helicase 11)
- DONSON (DNA replication fork stabilization factor DONSON)
- EXD2 (exonuclease 3'-5' domain containing 2)
- FANCM (FA complementation group M)
- MUS81 (MUS81 structure-specific endonuclease subunit)
- POLQ (DNA polymerase theta)
- RAD51C (RAD51 paralog C)
- RECQL (RecQ like helicase)
- RFWD3 (ring finger and WD repeat domain 3)
- RTEL1 (regulator of telomere elongation helicase 1)
- SMARCAL1 (SWI/SNF related, matrix associated, actin dependent regulator of chromatin, subfamily a like 1)
- TIMELESS (timeless circadian regulator)
- TIPIN (TIMELESS interacting protein)
- WRN (WRN RecQ like helicase)
- XRCC3 (X-ray repair cross complementing 3)
- ZRANB3 (zinc finger RANBP2-type containing 3)

Further genes annotated to more specific terms (10):
- DNA2 (DNA replication helicase/nuclease 2)
- PARP1 (poly(ADP-ribose) polymerase 1)
- RBBP8 (RB binding protein 8, endonuclease)
- RAD51 (RAD51 recombinase)
- EXO1 (exonuclease 1)
- RAD50 (RAD50 double strand break repair protein)
- MRE11 (MRE11 homolog, double strand break repair nuclease)
- BRCA2 (BRCA2 DNA repair associated)
- SAMHD1 (SAM and HD domain containing deoxynucleoside triphosphate triphosphohydrolase 1)
- HLTF (helicase like transcription factor)

Identifier: GO:0031297
Synonyms: collapsed replication fork processing; recovery from replication fork arrest; recovery from replication fork stalling
Parent terms: is a DNA-templated DNA replication maintenance of fidelity
Child terms with annotated genes: replication fork reversal (4); DNA strand resection involved in replication fork processing (5); mitotic recombination-dependent replication fork processing (2)
